Organism: Caenorhabditis elegans
Source: Alliance of Genome Resources disease annotations
Evidence codes: IEA electronic annotation

Associated genes (1):
- ubc-1 (Ubiquitin-conjugating enzyme E2 1): implicated via orthology, IEA based on UBE2A (Hsa)

Disease: syndromic X-linked intellectual disability Nascimento type
A syndromic X-linked intellectual disability characterized by intellectual disability with dysmorphic features, including large head, synophrys, prominent supraorbital ridges, almond-shaped and deep-set eyes, large ears, wide mouth, myxedematous appearance, hirsutism, abnormal hair whorls, micropenis, and onychodystrophy that has material basis in mutation in the UBE2A gene on chromosome Xq24.
Identifier: DOID:0060820
Synonyms: MRXS30; MRXSN; Nascimento form of syndromic X-linked intellectual developmental disorder; syndromic X-linked intellectual developmental disorder, Nascimento type; syndromic X-linked mental retardation 30; syndromic X-linked mental retardation, Nascimento type
Parent terms: is a syndromic X-linked intellectual disability
